Compound: WAY-305133
Species: Homo sapiens
Database: Probes & Drugs

Targets (4):
- LMNA (lamin A/C): biochemical pActivity 4.85
- GPR55 (G protein-coupled receptor 55): biochemical pActivity 5.89
- AMPC: biochemical pActivity 5.55
- RORC (RAR related orphan receptor C): biochemical pActivity 4.8
